DOCK5
Homo sapiens, miEAA, NPInter mature

microRNAs (69):
hsa-miR-3202, hsa-miR-527, hsa-miR-30a-3p, hsa-miR-195-3p, hsa-miR-548w, hsa-miR-595, hsa-miR-635, hsa-miR-1305, hsa-miR-432-3p, hsa-miR-30b-3p, hsa-miR-616-3p, hsa-miR-151a-3p, hsa-miR-758-3p, hsa-miR-650, hsa-miR-324-3p, hsa-miR-30c-1-3p, hsa-miR-1914-3p, hsa-miR-607, hsa-miR-30e-3p, hsa-miR-154-3p, hsa-miR-588, hsa-miR-450b-3p, hsa-miR-93-3p, hsa-miR-219a-5p, hsa-miR-363-3p,
hsa-miR-525-3p, hsa-miR-1321, hsa-miR-338-3p, hsa-miR-1256, hsa-miR-138-2-3p, hsa-miR-524-3p, hsa-miR-20a-3p, hsa-miR-190a-5p, hsa-miR-190b-5p, hsa-miR-4311, hsa-miR-3166, hsa-miR-3140-3p, hsa-miR-518a-3p, hsa-miR-942-5p, hsa-miR-29b-1-5p, hsa-miR-455-3p, hsa-miR-1915-3p, hsa-miR-762, hsa-miR-888-3p, hsa-miR-628-3p, hsa-miR-1283, hsa-miR-574-3p, hsa-miR-1269a, hsa-miR-490-3p, hsa-miR-122-3p,
hsa-miR-1324, hsa-miR-216a-3p, hsa-miR-1323, hsa-miR-205-3p, hsa-miR-30d-3p, hsa-miR-141-3p, hsa-miR-3189-3p, hsa-miR-1913, hsa-miR-3174, hsa-miR-2278, hsa-miR-1227-3p, hsa-miR-373-3p, hsa-miR-513a-3p, hsa-miR-200a-3p, hsa-miR-520d-3p, hsa-miR-520a-3p, hsa-miR-15a-3p, hsa-miR-877-3p, hsa-miR-4259
